Organism: Sus scrofa
Source: Gene Ontology annotations
Aspect: biological process
Evidence codes: IBA biological aspect of ancestor; IEA electronic annotation

Genes annotated directly (3):
- ARHGAP32 (Rho GTPase activating protein 32): involved in, IBA
- CPEB3 (cytoplasmic polyadenylation element binding protein 3): involved in, IBA
- ARHGAP33 (Rho GTPase activating protein 33): involved in, IBA

Genes annotated directly: involved in, IEA (19):
- ARHGEF15 (Rho guanine nucleotide exchange factor 15)
- CARMIL3 (capping protein regulator and myosin 1 linker 3)
- DCX (doublecortin)
- DOCK10 (dedicator of cytokinesis 10)
- GNA13 (G protein subunit alpha 13)
- LRP4 (LDL receptor related protein 4)
- MAP1B (microtubule associated protein 1B)
- MARK1 (microtubule affinity regulating kinase 1)
- NAE1 (NEDD8 activating enzyme E1 subunit 1)
- NEDD8 (NEDD8 ubiquitin like modifier)
- NEURL1 (neuralized E3 ubiquitin protein ligase 1)
- PPP1R9B (protein phosphatase 1 regulatory subunit 9B)
- RAC3 (Rac family small GTPase 3)
- RTN4 (reticulon 4)
- RTN4R (reticulon 4 receptor)
- S1PR2 (sphingosine-1-phosphate receptor 2)
- SEMA4C (semaphorin 4C)
- UBE2M (ubiquitin conjugating enzyme E2 M)
- UBE3B (ubiquitin protein ligase E3B)

GO term: regulation of postsynapse assembly
Any process that modulates the frequency, rate or extent of postsynapse assembly, the aggregation, arrangement and bonding together of a set of components to form a postsynapse.
Identifier: GO:0150052
Parent terms: is a regulation of synapse assembly; is a regulation of postsynapse organization
Regulates: regulates postsynapse assembly
